Organism: Homo sapiens
Source: Gene Ontology annotations
Aspect: biological process
Evidence codes: IBA biological aspect of ancestor; IEA electronic annotation; TAS traceable author statement

Genes annotated directly (5):
- PRCP (prolylcarboxypeptidase): involved in, IBA
- SRF (serum response factor): involved in, TAS PMID:15180964
- ITGB3 (integrin subunit beta 3): involved in, TAS PMID:19267251
- DAG1 (dystroglycan 1): involved in, IEA
- HPSE (heparanase): involved in, IBA; IEA

Further genes annotated to more specific terms (8):
ADIPOR2, CD34, GATA2, KDR, MCAM, NDNF, NPR2, VEGFA

GO term: angiogenesis involved in wound healing
Blood vessel formation when new vessels emerge from the proliferation of pre-existing blood vessels and contribute to the series of events that restore integrity to a damaged tissue, following an injury.
Identifier: GO:0060055
Parent terms: is a angiogenesis; part of wound healing
Child terms with annotated genes: vascular wound healing (9)
